Organism: Homo sapiens
Source: miEAA, miRPathDB KEGG mature

microRNAs (95):
hsa-miR-22-3p, hsa-miR-194-5p, hsa-miR-5089-3p, hsa-miR-101-3p, hsa-miR-4328, hsa-miR-378c, hsa-miR-543, hsa-miR-7109-3p, hsa-miR-145-5p, hsa-miR-143-3p, hsa-miR-633, hsa-miR-642b-5p, hsa-miR-152-3p, hsa-miR-21-5p, hsa-miR-625-3p, hsa-miR-378i, hsa-miR-1255a, hsa-miR-15a-5p, hsa-miR-30c-5p, hsa-miR-196b-5p, hsa-miR-1268a, hsa-miR-133b, hsa-miR-6870-3p, hsa-miR-224-5p, hsa-miR-4524a-5p,
hsa-miR-125b-5p, hsa-miR-93-5p, hsa-miR-3972, hsa-miR-424-5p, hsa-miR-450a-2-3p, hsa-miR-200c-3p, hsa-miR-29c-3p, hsa-miR-184, hsa-miR-365a-3p, hsa-miR-433-3p, hsa-miR-206, hsa-miR-5006-5p, hsa-miR-378d, hsa-miR-196b-3p, hsa-miR-4643, hsa-miR-203a-3p, hsa-miR-378e, hsa-miR-585-3p, hsa-miR-155-5p, hsa-miR-409-3p, hsa-miR-3609, hsa-miR-541-5p, hsa-miR-422a, hsa-miR-5692c, hsa-miR-142-5p,
hsa-miR-195-5p, hsa-miR-550a-3p, hsa-miR-1255b-5p, hsa-miR-29b-3p, hsa-miR-6838-5p, hsa-miR-200b-3p, hsa-miR-4799-5p, hsa-miR-378a-3p, hsa-miR-497-5p, hsa-miR-4632-3p, hsa-miR-668-3p, hsa-miR-106a-5p, hsa-miR-1202, hsa-miR-429, hsa-miR-378f, hsa-miR-451a, hsa-miR-107, hsa-miR-23b-3p, hsa-miR-5692b, hsa-miR-29a-3p, hsa-miR-15b-5p, hsa-miR-199a-3p, hsa-miR-4524b-5p, hsa-miR-125a-5p, hsa-miR-181a-5p,
hsa-miR-19a-3p, hsa-miR-16-5p, hsa-miR-126-3p, hsa-miR-185-5p, hsa-miR-329-3p, hsa-miR-132-3p, hsa-miR-9-3p, hsa-miR-378h, hsa-miR-7-5p, hsa-miR-134-5p, hsa-miR-216b-5p, hsa-miR-574-3p, hsa-miR-27a-3p, hsa-miR-30a-3p, hsa-miR-199a-5p, hsa-miR-1268b, hsa-miR-663a, hsa-miR-494-3p, hsa-miR-378b, hsa-miR-139-5p

microRNA set: Renal cell carcinoma
